# Diabetes, Autoimmune

Organism: Homo sapiens
Source: DisGeNET, all sources
Class: Disease or Syndrome

Score 0.3 or more (44):
- INS (insulin)
- HLA-DRB1 (major histocompatibility complex, class II, DR beta 1)
- IL10 (interleukin 10)
- PTPN22 (protein tyrosine phosphatase non-receptor type 22)
- IL6 (interleukin 6)
- HLA-DQA1 (major histocompatibility complex, class II, DQ alpha 1)
- HLA-DQB1 (major histocompatibility complex, class II, DQ beta 1)
- IFNG (interferon gamma)
- HP (haptoglobin)
- IGF1 (insulin like growth factor 1)
- IL2RA (interleukin 2 receptor subunit alpha)
- ABCC8 (ATP binding cassette subfamily C member 8)
- HNF1A (HNF1 homeobox A)
- SH2B3 (SH2B adaptor protein 3)
- CLEC16A (C-type lectin domain containing 16A)
- CAT (catalase)
- CD69 (CD69 molecule)
- CHRM2 (cholinergic receptor muscarinic 2)
- CP (ceruloplasmin)
- CRP (C-reactive protein)
- CTSH (cathepsin H)
- DDIT3 (DNA damage inducible transcript 3)
- HSD11B2 (hydroxysteroid 11-beta dehydrogenase 2)
- ITPR3 (inositol 1,4,5-trisphosphate receptor type 3)
- KCNJ11 (potassium inwardly rectifying channel subfamily J member 11)
- NOS1 (nitric oxide synthase 1)
- NOS3 (nitric oxide synthase 3)
- PAX4 (paired box 4)
- PRKCQ (protein kinase C theta)
- CCL20 (C-C motif chemokine ligand 20)
- SLC11A1 (solute carrier family 11 member 1)
- STAT3 (signal transducer and activator of transcription 3)
- TNF (tumor necrosis factor)
- TYK2 (tyrosine kinase 2)
- AIFM1 (apoptosis inducing factor mitochondria associated 1)
- FGF21 (fibroblast growth factor 21)
- IL19 (interleukin 19)
- IL20 (interleukin 20)
- SLC29A3 (solute carrier family 29 member 3)
- BACH2 (BACH transcriptional regulator 2)
- C1QTNF6 (C1q and TNF related 6)
- GLIS3 (GLIS family zinc finger 3)
- IL27 (interleukin 27)
- CASP12 (caspase 12 (gene/pseudogene))

Score 0.1 to 0.3 (2):
- ATN1 (atrophin 1)
- GAD2 (glutamate decarboxylase 2)

Score below 0.1, mostly text-mined (126):
GAD1 CTLA4 AGFG1 RIPK1 DCAF1 CD274 RPAIN TRBV20OR9-2 SLC30A10 SLC30A8 IL2 LAD1 SUMO4 AIRE IL1A IL4 IL17A PDCD1 SOX13 FOXP3 IL21 RBM45 ABL1 AGER XIAP
B2M BAX BMPR2 CALCA CD1D MS4A1 CD28 TNFRSF8 CD38 CCR7 CSN2 CTSG CTSL CYBB DECR1 DPP4 EDNRA ERBB3 ERN1 FCGR1A FCGR1BP FCGRT MTOR GCG GCK
GCKR GFAP GLP1R GNAO1 GZMA HLA-A HLA-C HLA-DOA HLA-DQB2 HNF4A HSPA4 HSPD1 IAPP ICAM1 IDDM3 IDDM4 IDDM6 IDDM8 IFN1@ IFNA1 IFNA13 IFNAR2 IL1B IL7 IL9
IL15 TNFRSF9 IL18 IDO1 LAG3 LGALS3 SMAD4 MAFD2 MBL2 MTTP MYD88 NFKBIA NGF NTRK1 PAEP SERPINA1 PIK3CG PON1 PTPRN CCL21 SLC3A2 STAT4 TCF7L2 TLR2 TNFRSF1A
TPO NR4A3 SLC7A5 CDR3 SPRY1 ECI2 USP18 JMJD6 ICOS IL22 HSPA14 KRT20 TET2 DDX27 AICDA G6PC2 VTCN1 NDFIP1 DOCK8 IL33 LINC01193 MIR183 MIR96 MIR375 MICA
LINC02605

UMLS: C0205734
